# Platybasia

Organism: Homo sapiens
Source: Human Phenotype Ontology gene annotations

A developmental malformation of the occipital bone and upper end of the cervical spine, in which the latter appears to have pushed the floor of the occipital bone upward such that there is an abnormal flattening of the skull base.

Genes with this phenotype in their diseases (20):
- ARVCF (ARVCF delta catenin family member): 22q11.2 deletion syndrome (ORPHA:567, very frequent)
- COL1A1 (collagen type I alpha 1 chain): osteogenesis imperfecta type 3 (OMIM:259420)
- COL1A2 (collagen type I alpha 2 chain): osteogenesis imperfecta type 3 (OMIM:259420)
- COMT (catechol-O-methyltransferase): 22q11.2 deletion syndrome (ORPHA:567, very frequent)
- FLNB (filamin B): spondylocarpotarsal synostosis syndrome (OMIM:272460)
- GP1BB (glycoprotein Ib platelet subunit beta): 22q11.2 deletion syndrome (ORPHA:567, very frequent)
- HIRA (histone cell cycle regulator): 22q11.2 deletion syndrome (ORPHA:567, very frequent)
- JMJD1C (jumonji domain containing 1C): 22q11.2 deletion syndrome (ORPHA:567, very frequent)
- KDM6B (lysine demethylase 6B): neurodevelopmental disorder with coarse facies and mild distal skeletal abnormalities (OMIM:618505, 1/2)
- LBR (lamin B receptor): regressive spondylometaphyseal dysplasia (OMIM:618019, 1/2)
- NOTCH2 (notch receptor 2): Hajdu-Cheney syndrome (ORPHA:955, frequent)
- NOTCH3 (notch receptor 3): lateral meningocele syndrome (OMIM:130720)
- RREB1 (ras responsive element binding protein 1): 22q11.2 deletion syndrome (ORPHA:567, very frequent)
- SEC24C (SEC24 homolog C, COPII component): 22q11.2 deletion syndrome (ORPHA:567, very frequent)
- SH2B1 (SH2B adaptor protein 1): Proximal 16p11.2 microdeletion syndrome (ORPHA:261197, occasional)
- SIK3 (SIK family kinase 3): spondyloepimetaphyseal dysplasia, Krakow type (OMIM:618162, 1/2)
- TBX1 (T-box transcription factor 1): 22q11.2 deletion syndrome (ORPHA:567, very frequent)
- UFD1 (ubiquitin recognition factor in ER associated degradation 1): 22q11.2 deletion syndrome (ORPHA:567, very frequent)
- ZIC1 (Zic family zinc finger 1): Isolated Dandy-Walker malformation (ORPHA:217, very frequent)
- ZIC4 (Zic family zinc finger 4): Isolated Dandy-Walker malformation (ORPHA:217, very frequent)

Identifier: HP:0002691
Synonyms: Increased basal angle of skull base; Obtuse basal angle of skull base
Parent terms: is a Abnormal calvaria morphology
